# pulmonary eosinophilia

Organism: Homo sapiens
Source: Harmonizome dataset DISEASES Text-mining Gene-Disease Association Evidence Scores
Set type: disease
Association: gene-disease associations from automated text-mining of biomedical literature
Measurement: association by text-mining

Genes (80):
- IL5 (interleukin 5)
- EPX (eosinophil peroxidase)
- CCL11 (C-C motif chemokine ligand 11)
- CD4 (CD4 molecule)
- CCR3 (C-C motif chemokine receptor 3)
- DOK3 (docking protein 3)
- IL4 (interleukin 4)
- FLNC (filamin C)
- STAT6 (signal transducer and activator of transcription 6)
- PDE4A (phosphodiesterase 4A)
- SFTPD (surfactant protein D)
- SYPL1 (synaptophysin like 1)
- CCL22 (C-C motif chemokine ligand 22)
- SLC6A20 (solute carrier family 6 member 20)
- IL13 (interleukin 13)
- CHIA (chitinase acidic)
- CCL3 (C-C motif chemokine ligand 3)
- P2RY12 (purinergic receptor P2Y12)
- TSPO (translocator protein)
- RNASE2 (ribonuclease A family member 2)
- CCL7 (C-C motif chemokine ligand 7)
- RNASE3 (ribonuclease A family member 3)
- VCAM1 (vascular cell adhesion molecule 1)
- IL13RA1 (interleukin 13 receptor subunit alpha 1)
- NCF2 (neutrophil cytosolic factor 2)
- SCGB1A1 (secretoglobin family 1A member 1)
- SERPINB8 (serpin family B member 8)
- IL18R1 (interleukin 18 receptor 1)
- PIGN (phosphatidylinositol glycan anchor biosynthesis class N)
- TACR3 (tachykinin receptor 3)
- SRGN (serglycin)
- CSF2 (colony stimulating factor 2)
- STAT4 (signal transducer and activator of transcription 4)
- RCAN1 (regulator of calcineurin 1)
- IL33R (interleukin 33 receptor)
- TSLP (thymic stromal lymphopoietin)
- TAC1 (tachykinin precursor 1)
- GATA3 (GATA binding protein 3)
- ADH5 (alcohol dehydrogenase 5 (class III), chi polypeptide)
- C3AR1 (complement C3a receptor 1)
- ITGAM (integrin subunit alpha M)
- TNF (tumor necrosis factor)
- CCR8 (C-C motif chemokine receptor 8)
- CCL17 (C-C motif chemokine ligand 17)
- LGALS9 (galectin 9)
- LRBA (LPS responsive beige-like anchor protein)
- CLCA1 (chloride channel accessory 1)
- CXCL1 (C-X-C motif chemokine ligand 1)
- PTGDR2 (prostaglandin D2 receptor 2)
- NELFCD (negative elongation factor complex member C/D)
- IL4R (interleukin 4 receptor)
- IL33 (interleukin 33)
- TNFRSF21 (TNF receptor superfamily member 21)
- CD86 (CD86 molecule)
- AQP5 (aquaporin 5)
- ITGAL (integrin subunit alpha L)
- CYBB (cytochrome b-245 beta chain)
- FASLG (Fas ligand)
- MMP13 (matrix metallopeptidase 13)
- NOS2 (nitric oxide synthase 2)
- CCR2 (C-C motif chemokine receptor 2)
- AQP3 (aquaporin 3 (Gill blood group))
- TXN (thioredoxin)
- TCHH (trichohyalin)
- SERPINB6 (serpin family B member 6)
- CD79A (CD79a molecule)
- SERPIND1 (serpin family D member 1)
- MLLT1 (MLLT1 super elongation complex subunit)
- ANXA5 (annexin A5)
- ICAM1 (intercellular adhesion molecule 1)
- OSM (oncostatin M)
- ATF3 (activating transcription factor 3)
- SRSF1 (serine and arginine rich splicing factor 1)
- PTGES (prostaglandin E synthase)
- CXCL2 (C-X-C motif chemokine ligand 2)
- FCGR1A (Fc gamma receptor Ia)
- CHIT1 (chitinase 1)
- ADA (adenosine deaminase)
- ITGAE (integrin subunit alpha E)
- ACE (angiotensin I converting enzyme)
